Compound: Cyproconazole
Species: Homo sapiens
Database: DSigDB
Evidence: PubChem bioassay activity

Targets (1):
- CYP19A1 (cytochrome P450 family 19 subfamily A member 1): Potency 24.1881 uM
